# Trichothiodystrophy

Organism: Homo sapiens
Source: Harmonizome dataset ClinVar Gene-Phenotype Associations 2025
Set type: phenotype
Association: gene-phenotype associations by crowd-sourced curation
Measurement: genetic association by literature curation

Genes (11):
- NDUFA1 (NADH:ubiquinone oxidoreductase subunit A1)
- MPLKIP (M-phase specific PLK1 interacting protein)
- GTF2H5 (general transcription factor IIH subunit 5)
- GTF2E2 (general transcription factor IIE subunit 2)
- ERCC3 (ERCC excision repair 3, TFIIH core complex helicase subunit)
- ERCC2 (ERCC excision repair 2, TFIIH core complex helicase subunit)
- RNF113A (ring finger protein 113A)
- KLC3 (kinesin light chain 3)
- TARS1 (threonyl-tRNA synthetase 1)
- AARS1 (alanyl-tRNA synthetase 1)
- MARS1 (methionyl-tRNA synthetase 1)

Link: https://www.ncbi.nlm.nih.gov/medgen/363064
